Drugs and their targets in the Therapeutic Target Database (DSigDB)
Organism: Homo sapiens

CHEMBL470865: inhibitor of PTPN1
(2-methyl-5-phenylpyrazol-3-yl)sulfamic acid: inhibitor of PTPN1
CHEMBL208639: inhibitor of PTPN1
ohioensin C: inhibitor of PTPN1
licoagrochalcone A: inhibitor of PTPN1
CHEMBL118424: inhibitor of PTPN1
Sigmoidin F: inhibitor of PTPN1
abyssinoflavanone VI: inhibitor of PTPN1
folitenol: inhibitor of PTPN1
CHEMBL207494: inhibitor of PTPN1
kuwanon R: inhibitor of PTPN1
RK-682: inhibitor of PTPN1
kuwanon V: inhibitor of PTPN1
kuwanon J: inhibitor of PTPN1
isoxazolecarboxylic acid: inhibitor of PTPN1
licochalcone a: inhibitor of PTPN1
ohioensin F: inhibitor of PTPN1
Usimine A: inhibitor of PTPN1
PHELLIGRIDIN I: inhibitor of PTPN1
AGN-PC-0BEOST: inhibitor of PTPN1
Sanggenon C: inhibitor of PTPN1
CHEMBL210754: inhibitor of PTPN1
spathodic acid: inhibitor of PTPN1
Ohioensin A: inhibitor of PTPN1
3-(4,5-Bis-biphenyl-4-yl-1H-imidazol-2-yl)-phenol: inhibitor of PTPN1
isochroman mono-carboxylic acid: inhibitor of PTPN1
ERYBREADIN B: inhibitor of PTPN1
ISOTHIAZOLIDINONE ANALOG: inhibitor of PTPN1
Mulberrofuran D: inhibitor of PTPN1
CHEMBL342478: inhibitor of PTPN1
CHEMBL381707: inhibitor of PTPN1
Iodyl-benzene: inhibitor of PTPN1
Sigmoidin B: inhibitor of PTPN1
CHEMBL379581: inhibitor of PTPN1
Erythribyssin A: inhibitor of PTPN1
PNU177836: inhibitor of PTPN1
oleanonic acid: inhibitor of PTPN1
usnic acid: inhibitor of PTPN1
Ertiprotafib: inhibitor of PTPN1
Pomolic acid: inhibitor of PTPN1
